Gene list: SUFU
Species: Homo sapiens
Database: Harmonizome dataset Pathway Commons Protein-Protein Interactions
Description: suppressor of fused homolog (Drosophila). The Hedgehog signaling pathway plays an important role in early human development. The pathway is a signaling cascade that plays a role in pattern formation and cellular proliferation during development. This gene encodes a negative regulator of the hedgehog signaling pathway. Defects in this gene are a cause of medulloblastoma. Alternative splicing results in multiple transcript variants.[provided by RefSeq, May 2010] (NCBI Entrez Gene Database, 51684)
Link: http://www.ncbi.nlm.nih.gov/gene/51684
Set type: interacting protein
Association: protein-protein associations from low-throughput or high-throughput protein-protein interaction data
Measurement: association by data aggregation

Genes (109):
PSMC1, GLI2, PSMD11, PSMD4, PSMB4, RBX1, PSMA8, PSMD5, PSMD3, PSMB2, PEX26, PSMC5, TAF1, KIF7, PSMF1, NCOA3, IFT122, OFD1, IFT57, PRKACA, PIAS1, HDX, PSMA7, PRKACB, PSMB3,
PSMA1, PRKAR1A, PRKAR1B, PSMB1, ZNF219, GLI1, PSME3, ZNF764, PSMB6, PRKAR2B, PTCH1, PSMC4, PSME1, FUZ, PSMA3, PSMB7, IFT88, HMGA1, PSMD8, STK36, PSMA5, SAP18, PSMD12, CUL1, ARRB2,
PSMD1, PSMB9, GLIS3, PSMB8, CSNK1A1, RBPJ, IFT52, ZNF446, QPRT, PSMA2, SETDB1, UBC, SIN3A, CSNK1E, SHH, ARRB1, ZNF747, PSMC2, PSMD2, PSMC3, INTU, PSMD6, PSMD9, PSMD10, PSMD7,
PRKAR2A, GSK3B, CSNK1A1L, HNRNPA1, MKS1, RCN3, BTRC, PRKACG, RNF19A, NRF1, LAMTOR3, GLI3, SKP1, PSME4, TTC21B, UBR5, FBXL17, PSMD14, PSMC6, LGALS3, DYNC2H1, PSME2, PSMA6, SMO, MID1IP1,
PSMB10, RPGRIP1L, MAX, KIF3A, ZNF263, PSMD13, IFT172, PSMA4, PSMB5
